Organism: Xenopus laevis
Source: Alliance of Genome Resources disease annotations
Evidence codes: IEA electronic annotation

Associated genes (2):
- specc1l.L (sperm antigen with calponin homology and coiled-coil domains 1-like L homeolog): implicated via orthology, IEA based on SPECC1L (Hsa)
- specc1l.S (sperm antigen with calponin homology and coiled-coil domains 1-like S homeolog): implicated via orthology, IEA based on SPECC1L (Hsa)

Disease: Teebi hypertelorism syndrome 1
A Teebi hypertelorism syndrome that has material basis in mutation in heterozygous mutation in the SPECC1L gene on chromosome 22q11.2 or heterozygous deletion at chromosome 22q11.2.
Identifier: DOID:0080698
Synonyms: autosomal dominant Opitz syndrome (ADOS); BBB syndrome; chromosome 22q11.2 deletion syndrome, Opitz phenotype; GBBB2; G SYNDROME; Hypospadias-Dysphagia Syndrome
Parent terms: is a autosomal dominant disease; is a Teebi hypertelorism syndrome
